alpha
Homo sapiens, Harmonizome dataset GeneRIF Biological Term Annotations

A S. cerevisiae mating type cells that secrete a pheromone that stimulates a haploids. (Experimental Factor Ontology, EFO_0001270)

Set type: biological term
Association: gene-biological term associations from literature-supported statements describing functions of genes
Measurement: association by literature curation

Genes (1220):
ATP6V0A2, MIER1, TPP1, LAMA1, PRKG1, GFRA1, ITGA7, PTGS2, DEFB103B, ABCG5, AURKB, TLR7, MYC, GSTM3, COL22A1, CXCL12, THRB, CGA, PTPN6, LAMA3, NR5A2, SUMO2, RB1, TP63, MAP3K8,
CLCF1, CDC34, NRG1, DPF2, ADAM17, GTF2F1, CHRNA4, PRL, GH1, SERPINA3, BCL11A, KPNA4, ADIPOQ, IFNA5, PPP3R1, MIR122, EIF2A, RPSA, ADORA2B, FHL1, VEGFD, TGFB1, NR2F1, CSF2RB, PLAU,
IGBP1, CHRNA6, HIF1A, STAT2, LIF, ACTC1, MIR22, LACRT, RBBP7, SNAP23, GLA, COL1A1, EDRF1, FGF1, PSMG3, JAK1, IFNA8, GSTO2, CACNA1A, REG1B, BDNF, VSNL1, SYK, PDGFB, TTPA,
MUC8, RACK1, VPS4B, FOSL1, IL31RA, CARD10, ADAM10, SCNN1B, EDNRB, SLC19A1, COL3A1, NCOA2, MSC, PHKA2, LEPR, ADRA1B, TIRAP, HMGCL, NFKB1, MIR23B, PDIA2, ATF1, MAFA, DEFB1, SETD7,
C3, TMSB4X, TPSAB1, FGB, TOP1, IL6R, GNPTAB, PXN, PLD1, A2M, DICER1, ATRX, JUND, DLL4, KCNQ1, BSCL2, MIR19A, GDNF, SMO, IKBKB, LAMC1, ABCB1, FCAR, RXRA, CNTFR,
PGK1, VTN, FGF23, PIK3CA, MX1, MEP1B, AMACR, NAIP, ESRRG, SNCA, PAK2, PRKAB1, KLF9, GABRA6, NFYA, ADRA1D, COL4A5, ESR2, TNF, TF, EIF4E, PPP2R5D, CSNK2A1, ITGB3, VDAC1,
LIPH, COL5A1, KRAS, ITGB4, TADA3, LAMB1, C2, ADD2, IL2, IL3RA, MMP9, STK3, SCN1A, CYBA, CHRNA3, KEAP1, PRKAB2, ITGB5, CAMK4, IL6, ARNT, NPTX1, RAG2, PDGFA, TNFSF10,
CYP17A1, NUPR1, CGB3, GPR119, LATS2, DAGLA, PPP2R1A, NONO, CFTR, HLA-DRB1, HBA2, PMS2, CHKA, STAT4, STAT5B, IL5, PPP2R2A, CBX5, NFYC, CAMK2G, CD47, THBS2, CTSE, CHEK1, FN1,
GNAI3, TCIRG1, MIR34A, MIR17, HSD17B1, XCL1, CTCF, AGTR1, KCNJ11, CASP7, ITGA10, NDN, STOM, GSTA1, SDHB, GAA, MADCAM1, ATP1A4, ELAVL1, CNR1, CRYAB, IL18R1, RARB, NLRX1, CSN1S1,
IL24, CTSK, APC, NHERF1, STN1, TSHB, NUMA1, CTSB, HK2, CD8A, VHL, ZBTB16, CCR7, SELL, ALCAM, JADE1, HLA-B, ABCC8, ITGB7, ANXA1, ADRA1A, TSLP, GP6, TFRC, SNCB,
RAP1B, PGR, CREBBP, EIF2B3, GP1BA, PAQR7, EGLN3, IL10RB, FASLG, PCCA, SYTL2, POLA2, NOD2, PARVB, MAPT, HDAC2, GNA11, COL4A3, AKR1B1, FGL2, NR1H3, PDGFRB, ADRB2, ADD1, SYT1,
RUNX1T1, IL11, RELA, FAP, MPO, PIK3CG, EIF2B5, PRKCG, TRIM25, FSHR, MUC5B, CUL5, FCGR2A, CYP11B1, ARHGEF6, ACACA, UBR5, GATA2, GAS1, SMYD2, ICAM1, SCN5A, GUCY1A2, DOK2, CCL5,
ITM2B, VCAM1, LTB4R, HBA1, TP53, PPARD, HNRNPD, CD1C, FYRD1, C8G, CD28, GSK3A, TUBA1A, COL9A3, THBD, INHBC, IGFBP5, TYR, KPNB1, SCNN1G, PPARGC1A, CNKSR1, IFNAR2, ACTA2, GJA4,
LOC729978, CARTPT, CCL3, TLR9, CDH11, NUCB1, ADCY7, SERPINA1, CD244, PCDHA1, HRAS, SOST, SLC2A1, SDC4, APOE, AGT, SCYL1, CHRNA2, LEP, FUT8, XRCC6, GLRA2, IL7R, IL2RA, CACNA1G,
IL1R2, HMGB1, GREB1, SPTA1, AHSG, COL18A1, NCOA4, DDX17, MAP2K6, CCND1, HDAC1, MUC4, ACE2, NR5A1, BCL2L1, ZFP36, RORA, KITLG, FDFT1, C8B, PRKCZ, GNA12, GLI1, JAK2, EPOR,
CLSTN1, NR1D1, CMA1, ITGB2, TNPO3, RAC1, SCN1B, FTO, A1BG, RETN, TOP2B, SP1, JUP, CASR, PRKD3, CHRNA1, PCBP1, MED14, GABPAP1, CAMK2B, IGHA1, EIF2B2, JAK3, COL6A6, PKD1,
TACR2, BARD1, NPHS1, VEGFC, IDH3B, ABCC1, HTT, PDPK1, CCL20, BGLAP, FLT1, MAPK14, KPNA2, APLP1, CCNG2, ADAP1, AR, MIR18A, CEMIP2, APP, SCNN1A, INS, KCNE2, TACR3, APBB1,
IL2RG, RNF7, FST, PRKCI, RARA, PIN1, KCNC1, SCNN1D, PDGFC, IL11RA, HUWE1, ABCA1, NAAA, SCN4A, MSH2, SLC39A6, IFNA4, TGFBI, CALB2, CXCL8, CDAN1, SMAD3, PRIM1, GP1BB, CD34,
MUC5AC, MAPK8, NOTCH1, VDR, CHUK, EGFR, XPO1, HSD17B11, ST3GAL4, GPSM2, POLA1, NR1I2, ITGB1, CUX1, FSHB, TEAD1, SCARB1, NME1, TPSB2, ABO, HADHB, MKI67, SPTB, PRKAG2, ERN1,
RGS16, GNAO1, MYB, FOXI1, TRPC1, MEP1A, FOXP1, GINS1, GUCY1A1, CNR2, BRI3, ADAR, CCDC88A, STK11, IL17F, IL17A, CNTF, CSF2RA, PIP4K2A, ADRB1, THBS1, SAMHD1, CD274, TNFRSF1B, KIT,
RASSF5, IFNA13, DNMT3A, IL7, ACTA1, PLIN2, UGT1A9, CCDC62, PRKAG3, MT1A, TRPC6, ITGAX, MDM2, MMP2, PSMA7, PRKN, FLI1, CALM1, BAX, CYP19A1, B2M, CYP11A1, SUMO1, RHOA, EIF2AK2,
HYI, CD83, SRD5A2, CA9, ADAP2, SIRPG, REG1A, COL6A2, BIRC3, SIRPA, GP9, CD38, ELAC2, GLUD1, MMP1, ANXA5, TAB3, URGCP, CD79B, ST6GAL1, IL10RA, GABRR2, PGF, CDH5, GABRB2,
SDC2, HBB, CRHR1, GSTM2, PAK1, MIR1-1, ASB2, MNAT1, BMI1, APBA2, ESRRA, MTOR, SP3, ERO1A, IRAK2, DGKZ, GADD45A, CDKN1A, TRIM22, ARHGDIA, PAX4, RFX1, MAPK3, SPTAN1, MCAM,
GCG, NOS3, RARG, NCOA1, AGK, APOA1, SOD1, CAMK2A, INHBB, CACUL1, LTA, PPARA, PRMT1, CEBPA, SOX2, NEWENTRY, MMP14, IL13, DRD1, GALR2, RRAS, ADM, ATF6, PPP2CA, PPARG,
EGR1, PTK2B, HDAC3, UQCR10, IL1B, HNF4A, IL13RA1, ARRB2, FAS, FNDC5, ATP1A1, NFKB2, GPER1, NCOR1, IFNA14, RAPGEF3, IL1A, GADD45G, CRABP2, PRKAA2, PLD2, GFAP, NRIP1, MED1, HGF,
CDH16, ITPR1, NR1I3, MLXIPL, RCC1, CRH, POU5F1, CCR5, TERT, NCOA3, EP300, FGFR3, TAB2, EPHA2, TLR8, TLR4, CAV1, SFN, JUN, PLSCR1, THRA, IL18RAP, ATP1B3, CDH1, SERPINB5,
ESR1, HBQ1, PDHA1, ITGA3, SORT1, PTMA, FGF19, HLA-DRA, GNLY, F2, CYP3A4, DNMT3B, MMP3, SERPINE1, LRRK2, LAMA5, DIABLO, NR3C1, OPRM1, PCBP4, ENPP2, COL4A1, DEFT1P, NXPH1, SGK1,
EGR3, F2RL1, STAT3, PNP, FYB1, PURA, TRIM5, COL2A1, CYP7A1, IDH3G, NR2C1, TRA, S100A6, ITGA2, AGTR2, MYOC, SNAI2, FUT7, GINS3, GSTA4, PLA2G4A, ITGAV, IDH1, F3, ATF4,
GLRA1, SLC2A3, LHCGR, AKR1C4, HADHA, UGT2B15, TDG, AFP, MIR125A, APOA4, IRF7, HSPD1, MYOCD, NFYB, KCNMB1, ANKS1B, TSC2, ITGAL, IL13RA2, TAB1, PDK4, ACTN4, YBX1, TAF3, MIR145,
PTK2, BCOR, CD79A, CD48, MUC1, SPTBN1, NPR3, GABRA1, IGF1, NR1H2, NACA, IL21, INHA, SERPINF2, PRKACA, DEFA6, DAG1, GABRA4, MCM10, FIP1L1, COL4A4, CHRNB2, SLC51B, SPINT2, ETS1,
CD24, DEFB4A, GNAQ, CD1D, FOXO1, ELANE, PIK3R1, ASAH1, BIRC5, TGFBR3, ANGPT2, SELP, COL1A2, ETS2, SUZ12, ADRA2A, IGHA2, GRK5, AHSP, FOXO3, GSTT1, TNFRSF1A, IL15RA, HLA-DRB3, GNPTG,
ADRA2B, C8A, ALOX15, RIOX1, CRYAA, NFATC2, NELFE, PDX1, LDLR, MIR15A, PAPOLG, STAT5A, ATP5F1A, SPHK1, PPP2R5A, CTSL, IFNA7, HP, HSP90AA1, LIFR, PEPD, CCND3, TYMP, AHRR, FGG,
BTK, UBE2D3, BMP5, GNAT2, HSPB1, SCGB1A1, PIK3CB, CHRNB4, CHRNA7, L1CAM, RASSF1, IL4R, CSNK2A2, GABPA, GSTP1, CTNNB1, DGKE, BRCA1, ABCB4, CARD11, PTH, DVL1, GRIN2B, CHI3L1, SPTBN2,
EGLN1, EPO, NEDD4L, FGF2, CSF1R, SGCE, BMP4, RPS6KB1, SNCG, IFIT3, CTNNA1, CREBZF, MMP13, EIF2B1, COL7A1, CHMP2B, CAPN3, PICK1, HSP90AB1, INHBA, ATM, MIR140, G6PC2, CEBPE, API5,
ANGPTL3, AKR1B10, GRB2, ACKR3, IL4, KCNH2, KDR, FXYD1, HEXA, F13A1, ITGA6, CAMP, MAPK1, DPP4, PTPRJ, VWF, DEFA5, TFF1, PRKCB, CDK2, TNFAIP3, NRXN3, IFNA6, SMAD2, APLP2,
CCL2, ILK, APOA5, PHKA1, MCL1, ACTL6B, PRKAA1, RNASE1, NAA10, SAA1, PAM, SCUBE2, KDM6A, ITGA11, PLSCR4, BMP1, AMY1A, IFNA21, ABCG8, FUT1, TOP2A, CSF2, HSPA1B, PROS1, IFNG,
PRKCH, ACTN1, PTPRA, ANKS1A, CD8B, FEN1, PDLIM1, CTDP1, SNAI1, TNFSF11, SULT2A1, HNF1A, SHBG, BCAR1, MSR1, PTPRG, ABCG1, KAT2B, NANS, SPP1, KRIT1, DEFA1, FCER1G, CXCL10, E2F1,
IFNA17, HAMP, SPPL2B, MMP8, MYD88, GSN, EPAS1, UBE2L3, ADIPOR2, CXCL2, BCL2, IDH3A, MIR210, PHKB, POU1F1, HAS2, CYP2B6, NR2F2, MLANA, NAA50, CYP2C9, VBP1, CTNNA3, DDIT3, AHR,
CDX1, ITGA9, GABRG2, GABRE, FGA, IFNAR1, KRT10, BCL10, PRKCA, COMT, MIR26A1, IL16, GNA15, FCER1A, TGFA, SGTA, SRA1, CHST10, BAG3, TRPM8, EIF2S1, PSEN1, IFNA10, EDIL3, SCAP,
PPP3CA, CAV2, NCOA7, PRDM16, NFE2L2, CDC37, KCNMB4, MYH7B, CRISP1, IFNA2, NFKBIA, RAN, FGF21, MAPK13, GNAL, HLA-DQA1, MIR20A, TFAP2A, VCL, IL15, CCAR2, IGF1R, CD44, MYBBP1A, CLDN7,
FOXO4, CHMP3, HNF4G, TLR2, SFPQ, RAB11A, CCN1, SOD2, FLNA, LAMA2, COL4A6, HMGB2, CTSD, CEBPD, AXIN1, FURIN, TP73, ITGA5, BIRC7, MIR137, ETFA, GNAS, FTL, DTNBP1, RET,
IL2RB, SRC, COPS2, IL3, PRKAG1, NR0B2, GNAI1, RAG1, GJA8, NOX1, KLB, CXCR4, TXLNG, ITGAM, CXCL1, FOLR1, TSC1, DDR1, SSX2, ANP32B, PRKCQ, ITGB1BP1, TXNIP, LYZ, PPARGC1B,
ENO1, MIR19B1, LCK, MAP3K20, HAX1, AKT1, CYP51A1, MEF2C, NRXN1, NR0B1, NUDT6, RGS14, C9, PIK3R2, P2RY2, COL6A4P2, IL9R, PROC, MSH6, EIF2B4, MMP7, EDNRA, TEK, CREM, GRIN2A,
TNFAIP6, MALT1, PIP5K1C, LNPEP, IL10, CLOCK, MAPK10, NREP, KIF22, IFNA1, NUP153, XRCC5, AMBP, TNFRSF11B, NTS, GLRA3, PRKCD, HLF, EEF1A1, PTAFR, CCL4, GGTA1P, PIM1, KDM1A, NR1H4,
PDGFRA, OLFM4, CRP, IL18, VEGFA, CDKN1B, CHD1, CEBPB, TACR1, MLH1, FLT3, TRPM2, VIM, BRS3, TRB, PAX6, PSME1, WDHD1, EGF, MIR92A1, IRS2, HSP90AA2P, CSNK1A1, SELENOP, HEXB,
KPNA1, GLUD2, MET, RBL2, PTEN, DGKA, CCN2, PROX1, NR2C2, TWIST1, HLA-DQB1, HTRA2, ITGA2B, MGARP, PREP, GSTM1, SATB1, ITGA4, EDN1, ERBB2, SOCS1, TRPC3, PI4K2A, BID, BCAM,
ENG, ACE, WT1, GSK3B, IL5RA, PRKAR1A, HSPA8, INSR, GATA3, BGN, SST, KCNMA1, TRIM41, NRF1, PIK3C3, EIF2S2, PLCG2, DUSP22, H2AZ1, TRAF6, HBEGF, NANOG, CXCL13, PIP5K1A, FOXA1,
CHRNA5, SFTPD, BACE1, CACNA1C, BMP6, HIF1AN, ESRRB, SUMO3, GATA1, MIR26B, GNA13, PKM, S1PR1, PCBD1, FLT4, PML, CDC25A, HLA-G, PLAG1, PRKCE, TSHR, VAMP3, PPP3CB, KLK3, CAMK2D,
TERF2IP, RUNX1, TGM2, RPS6KA1, IKBKG, PSMA6, PTPA, STAT1, ADRA2C, SSTR2, IRF5, RALBP1, TXN, IL6ST, PFN1, ACP3, FOXE1, MIR195, NECTIN1, TBXA2R
